Organism: Danio rerio
Source: FishEnrichr library GO Biological Process GeneRIF Predicted zscore
Set type: genes predicted for the term from their co-expression with genes already linked to it

Genes (64):
abrab angptl1a ankrd6b asic1a atp1a1a.5 avpr1ab cap2 cc2d2a chrnd cyp21a2 draxina efemp2a egfra elovl5 fgf1a fgf23 fosab galr2b gas7a gcgrb gdnfa greb1 grnb hbaa1 hnf1ba
hsp70.3 hsp90aa1.2 kcnj13 ldb2a lef1 lrp2a maoa mtf1 mul2 musk myf6 myod1 nes notum2 npas4l nphs1 nr5a1a pax3a pax3b pcdh15a rapsn ren robo4 rspo1 scube1
sim1a slc12a3 slc26a6l1 slc4a1b slc4a2a slc5a12 stac3 tbx16l tfpi2 tmem41b twsg1a wnt3a zbtb16a zbtb33

Set: regulation of cell motility (GO:2000145)
